Gene list: PMC4023701-1476-4598-13-46-S1.xls-Tumor-like DOWN-OLFM4
Species: Homo sapiens
Database: Enrichr library Rummagene signatures
Study: PMC4023701
Set type: gene sets mined from supplementary tables of open-access papers
Resource: https://rummagene.com/

Labelled down (20):
- RSRP1 (arginine and serine rich protein 1)
- IGFBP2 (insulin like growth factor binding protein 2)
- SPINK4 (serine peptidase inhibitor Kazal type 4)
- ATP5MK (ATP synthase membrane subunit k)
- GDPD1 (glycerophosphodiester phosphodiesterase domain containing 1)
- GPR160 (G protein-coupled receptor 160)
- AGMO (alkylglycerol monooxygenase)
- HOXB6 (homeobox B6)
- LY96 (lymphocyte antigen 96)
- GMFB (glia maturation factor beta)
- DEFA5 (defensin alpha 5)
- GSTT1 (glutathione S-transferase theta 1)
- NETO2 (neuropilin and tolloid like 2)
- L1TD1 (LINE1 type transposase domain containing 1)
- SPAG9 (sperm associated antigen 9)
- SERPINA1 (serpin family A member 1)
- REG4 (regenerating family member 4)
- POPDC3 (popeye domain cAMP effector 3)
- CYP2B6 (cytochrome P450 family 2 subfamily B member 6)
- PRAP1 (proline rich acidic protein 1)
